Disease: Porokeratosis 1, Multiple Types
Species: Rattus norvegicus
Database: Rat Genome Database disease ontology annotations
Description: Porokeratosis is a rare skin disorder characterized by one or more annular plaques with a surrounding raised horny border that spreads centrifugally. Variants of porokeratosis have been described that differ in morphologic shapes, distribution, and clinical course. However, several families with expression of more than one variant of porokeratosis among members, and several individuals expressing more than one variant, have been reported, suggesting that the distinctions among these variants may be artificial. Multiple types of porokeratosis (POROK1) are caused by heterozygous mutation in the PMVK gene gene on chromosome 1q21. (OMIM)
Identifier: DOID:9007627
Synonyms: Mibelli porokeratosis; PMVK-RELATED CONDITION; POROK1; porokeratosis of Mibelli
Parent terms: is a porokeratosis
Evidence codes: ISO sequence orthology

Genes annotated directly (1):
- Pmvk (phosphomevalonate kinase): ISO from OMIM; ISO from ClinVar PMID:25741868
